Organism: Homo sapiens
Source: ChEA3 tissue library, other lower GI
Content: genes co-expressed with the factor in samples of this tissue

Co-expressed genes (300):
TBX20 GSTA8P LRRN4 DCAF8L1 RP11-529A4.4 MAGEA11 KRT75 CLDN16 SSX1 SOSTDC1 FGF18 MAGEC2 TRIM49 IGFL1 CDH6 GJA8 FLG CTD-2127O16.2 CRIPTOP7 TRIM49D1 HOXC13 TRIM49C MAGEC1 LEUTX RP11-432M8.17
SUMO2P1 PRAMEF2 AC009237.17 AC009238.7 TRIM53AP SSX2 RP4-789D17.4 TRIM53BP MYL7 RP11-432M8.11 MRPL45P1 MRGPRX1 FOXR2 OR2T3 TRIM53CP CT47A7 WFDC9 RP11-554D14.4 TRIM43 RP11-688H10.1 KRT6A CTC-432M15.3 RP1-253B10.1 SPOCK2 CTC-459F4.7
MARK2P5 MAGEA12 TRBV7-4 UPK3B RP11-548K12.4 IGFL1P1 PRAMEF27 PRAMEF5 EYA4 TRIM51BP TRBV5-7 AC093698.4 RP11-415I12.2 TENT5D LONRF2P1 PRAMEF34P TRBV5-8 RP11-366M4.19 MTND2P23 RP11-554D14.3 RP11-322L17.1 ABLIM1 WNT10A HMGN1P17 FNDC7
AMBN AC002075.3 OR13K1P AC005758.1 AC009237.16 SOD2P1 BCRP9 H2BW1 RP11-321E2.8 AP000705.6 MRPL49P2 PDSS1P2 CLDN1 OR2T2 RP4-775C13.3 CARS1P2 MBD3L2 RP11-811I15.1 KRT18P44 SELENOV RP11-807H22.6 TRBV5-4 TAF9P3 GYG1P2 RP11-432M8.9
CHIAP3 RP11-447G11.1 SBK2 PRAMEF12 DAP3P1 RP1-273G13.2 H2AC9P FKBP1AP2 PRDM13 RGS7 APOOP3 IFNA7 UBTFL3 LALBA KRT80 AC254944.1 VN1R9P YBX2P1 GTF3AP2 RP11-345J4.1 RP11-438P9.1 RP11-383G10.1 CTC-235G5.2 CTD-2336H13.1 KLK5
FSCB CEACAMP3 RP11-382H24.2 TRBV7-7 RP11-134E15.1 KRT18P20 XXBAC-BPGBPG24O18.1 RP11-698E18.1 FAT2 RP11-548B3.3 KRTAP19-7 PRPF19P1 RARRES2P8 RP11-478L17.1 SSU72L1 RP11-25D10.2 OR2T11 AC009238.8 DHFRP1 RP11-321E2.13 TEX36 OR7E19P TRBV17 MBD3L3 SSU72L4
ABCA4 RP11-432M8.8 ERBB4 RP1-34B20.4 RP1-179P9.3 GRIN2B OR5AW1P FATE1 CTB-161J7.2 RP11-164H5.1 RP11-188I24.1 SLC6A15 TPTE2P3 AC005351.1 SNRPD2P2 PRAMEF8 SLC7A5 RP11-466C23.5 AC002075.4 SLC48A1 AC104389.32 RP11-69L16.6 EPHA7 IMPDH1P11 CTC-421K24.1
WFDC10A TARDBPP1 SSX2B RP11-359B20.1 VIT TRIP13 SSU72L6 PDCL2 SLC38A8 AC090774.2 RP11-746M1.2 GNG5B ANKRD1 TRBV12-5 RP11-50D9.4 RP11-472F14.4 SMCO1 OVOL3 ACTN4 TUBB8P11 TRBV12-2 RP11-560I19.2 MAGEA3 GPR45 WFDC13
RP11-433P17.1 RP11-252I13.1 RP11-715G15.2 OR2G6 RP11-1113L8.6 SLC6A11 RP11-342A23.1 CTD-2535P7.2 PRAMEF4 RP11-1079J22.1 RP11-1324A7.2 RP11-476J6.1 RP11-167P23.4 GAL3ST3 RP11-286B5.1 RP11-554D14.5 RP11-702C7.2 RPS24P6 RP11-419C19.1 RP11-12D5.3 CPNE4 RP11-321E2.10 RP11-9G10.1 RP11-815J4.7 RP11-547M24.1
PLK2 RP11-123C21.1 EMX1 HIGD1AP15 NDUFB4P9 AKAP8P1 RP4-663N10.2 COL11A1 MBD3L4 ALPK2 PPP4R3C MPPED1 CTC-534B23.1 DYNLL1P4 SRPK2P1 CTD-2126E3.5 NKX2-4 RP11-511B7.1 YWHAEP1 FAHD2P1 YPEL5P1 AC079741.2 GRID2 ZNF619P1 ZIC2
RP11-548K12.10 RP11-735A19.2 OR51M1 RP11-731C17.1 PRAMEF7 RP11-611O2.2 CPA4 LSM14A AC000362.1 EPCIP EEF1E1-BLOC1S5 CYP4F33P PRAMEF14 NMU H2AC10P AC002486.2 RASSF8 TENM2 RP11-680E19.2 RP11-478C1.8 CALHM4 RPL31P61 TRBV12-1 OR51B8P CTD-2515C13.1
RNASEH1P2 RP11-163G10.2 CDH2 ZIC5 RPSAP44 CRLS1 HMGN3P1 AC006262.11 VN1R28P OR2T34 RP4-764D2.1 TRIM43B SCGB1C2 RP11-667M19.5 VCX3B ALDH3A1 YBX1 CSE1L LL0XNC01-138C3.2 RP5-1158E12.2 AC021876.4 OR51B4 HNRNPA1P32 RP11-536C10.26 OR10A3

Transcription factor: LHX2 (LIM homeobox 2)
